Organism: Homo sapiens
Source: Enrichr library BioPlex 2017
Set type: proteins that physically interact with the named protein or belong to its complex
Resource: http://bioplex.hms.harvard.edu/

Genes (13):
ZBTB9 DICER1 HSPBAP1 PPP2R2D THNSL1 FBN2 LRP1B GGPS1 TARBP2 ANKRD28 KIAA0232 ZNF496 FOXD2

Gene set: FOXD4L6
